Organism: Bos taurus
Source: Gene Ontology annotations
Aspect: cellular component
Further genes annotated only to more specific terms: 380
Evidence codes: IEA electronic annotation

Genes annotated directly: located in, IEA (7):
ATP8A1 STX7 SYT7 NCSTN A0AAA9SGM6 APP BICD1

GO term: secretory vesicle
A cytoplasmic, membrane bound vesicle that is capable of fusing to the plasma membrane to release its contents into the extracellular space.
Identifier: GO:0099503
Parent terms: is a cytoplasmic vesicle
Child terms with annotated genes: secretory granule (256); exocytic vesicle (144)
